Organism: Sus scrofa
Source: Gene Ontology annotations
Aspect: cellular component
Evidence codes: IBA biological aspect of ancestor; IEA electronic annotation; ISS sequence or structural similarity

Genes annotated directly (6):
- A0A8W4FNH7: is active in, IBA
- ASPA (aspartoacylase): is active in, IEA
- ERMN (ermin): is active in, IBA | located in, IEA
- GPM6B (glycoprotein M6B): is active in, IBA
- HSP90AA1 (heat shock protein 90 alpha family class A member 1): is active in, IBA
- PRXL2B (peroxiredoxin like 2B): located in, IEA; ISS (part of oligodendrocyte) PMID:18006499

Genes annotated directly: located in, IEA (15):
- PLLP (plasmolipin)
- MYO1D (myosin ID)
- PLP1 (proteolipid protein 1)
- TUBB4A (tubulin beta 4A class IVa)
- MAG
- PMP2
- SIRT2 (sirtuin 2)
- ERBB2 (erb-b2 receptor tyrosine kinase 2)
- GJC2 (gap junction protein gamma 2)
- CNTN2 (contactin 2)
- MBP
- CLCN2 (chloride voltage-gated channel 2)
- KDSR (3-ketodihydrosphingosine reductase)
- CNP (2',3'-cyclic nucleotide 3' phosphodiesterase)
- SERINC5 (serine incorporator 5)

Further genes annotated to more specific terms (7):
PALS1, ITGB1, SCRIB, STX4, JAM3, MPDZ, PRKCI

GO term: myelin sheath
An electrically insulating fatty layer that surrounds the axons of many neurons. It is an outgrowth of glial cells: Schwann cells supply the myelin for peripheral neurons while oligodendrocytes supply it to those of the central nervous system.
Identifier: GO:0043209
Parent terms: is a cellular anatomical structure
Child terms with annotated genes: myelin sheath abaxonal region (2); myelin sheath adaxonal region (3); compact myelin (7); lateral loop (2)
